hydro-lyase activity
Nakaseomyces glabratus CBS 138, Gene Ontology annotations

Catalysis of the cleavage of a carbon-oxygen bond by elimination of water.

Identifier: GO:0016836
Parent terms: is a carbon-oxygen lyase activity
Child terms with annotated genes: 3-dehydroquinate dehydratase activity (1); aconitate hydratase activity (1); carbonate dehydratase activity (1); homoaconitate hydratase activity (1); porphobilinogen synthase activity (1); 4-alpha-hydroxytetrahydrobiopterin dehydratase activity (1); (3R)-hydroxyacyl-[acyl-carrier-protein] dehydratase activity (2); glyoxalase III activity (1); 2-methylcitrate dehydratase activity (1)
Aspect: molecular function
Evidence codes: IEA electronic annotation

Genes annotated directly (2):
- CAGL0B03993g: enables, IEA
- CAGL0E06380g: enables, IEA

Further genes annotated to more specific terms (10):
ACO2, CAGL0M11484g, CAGL0L09108g, HSP31, CAGL0K03201g, CAGL0J10868g, CAGL0K10978g, CAGL0D00528g, NCE103, HEM2
